presynaptic cytoskeleton (GO:0099569)
Rattus norvegicus, miEAA, GO Annotations indirect mature

microRNAs (8):
rno-miR-23a-3p, rno-miR-324-5p, rno-miR-23b-3p, rno-miR-382-5p, rno-miR-328a-3p, rno-miR-290, rno-miR-181b-5p, rno-let-7d-3p
